Organism: Rattus norvegicus
Source: Rat Genome Database, Mammalian Phenotype annotations

Genes whose perturbation gives this phenotype (1):
- Uox (urate oxidase): PMID:32368418

Phenotype: increased blood uric acid level
greater concentration in the blood of the final oxidation product of purine catabolism in humans and primates, but which in rodents and most other mammals is normally is further oxidized by uricase to allantoin that is excreted in the urine
Identifier: MP:0008821
Synonyms: hyperuricaemia; hyperuricemia
Parent terms: is a abnormal blood uric acid level
